Organism: Macaca mulatta
Source: Gene Ontology annotations
Aspect: molecular function
Evidence codes: IEA electronic annotation

Genes annotated directly: enables, IEA (9):
- A0A1D5R147
- ADPRH (ADP-ribosylarginine hydrolase)
- DRG1 (developmentally regulated GTP binding protein 1)
- KCNA4
- LOC710798 (pyruvate kinase PKM)
- PARP6 (poly(ADP-ribose) polymerase family member 6)
- PDXK (pyridoxal kinase)
- PKLR (pyruvate kinase L/R)
- PKM (pyruvate kinase M1/2)

GO term: potassium ion binding
Binding to a potassium ion (K+).
Identifier: GO:0030955
Synonyms: K ion binding
Parent terms: is a alkali metal ion binding
